GO term: genomic imprinting
Species: Gallus gallus
Database: Gene Ontology annotations
Description: The establishment of epigenetic modifications (imprints) during gametogenesis, and propagation of these imprints during the organism's life. Genomic imprinting leads to an asymmetry between the maternal and paternal alleles and differential expression of the corresponding alleles. This can happen through heterochromatin formation or differential chromatin loop formation.
Identifier: GO:0071514
Synonyms: DNA imprinting; establishment of genomic imprinting; genetic imprinting
Parent terms: is a epigenetic programming of gene expression; part of germ cell development
Aspect: biological process
Evidence codes: IBA biological aspect of ancestor; IEA electronic annotation; ISS sequence or structural similarity

Genes annotated directly (4):
- ZDBF2 (zinc finger DBF-type containing 2): involved in, IBA
- PRMT7 (protein arginine methyltransferase 7): involved in, IEA; ISS
- GABRB3 (gamma-aminobutyric acid type A receptor beta3 subunit): involved in, IEA
- CTCF (CCCTC-binding factor): involved in, IEA
